grinder
Caenorhabditis elegans, WormBase anatomy annotations

a structure surrounds the lumen of pharyngeal terminal bulb that is formed by folded cuticles and serves the function of grinding up food, bacteria.

Identifier: WBbt:0008408
Parent terms: is a extracellular component; part of terminal bulb

Genes expressed here (4):
- abu-14 (Activated in Blocked Unfolded protein response): WBPaper00045960
- abu-7 (Activated in Blocked Unfolded protein response): WBPaper00045960
- idpa-3 (Glycine Rich Secreted Protein): WBPaper00064648
- rib-1 (Exostosin-1 homolog): WBPaper00050624
